cell differentiation in hindbrain (GO:0021533)
Homo sapiens, miEAA, GO Annotations indirect mature

microRNAs (11):
hsa-miR-181a-5p, hsa-miR-181b-5p, hsa-miR-181c-5p, hsa-miR-181d-5p, hsa-miR-200c-3p, hsa-miR-4262, hsa-miR-4272, hsa-miR-543, hsa-miR-548at-5p, hsa-miR-7109-3p, hsa-miR-9-3p
